Organism: Mus musculus
Source: SMPDB, Enrichment Map gene sets
Note: members projected from human orthologs

Genes (37):
- Gmps (guanine monophosphate synthetase)
- Gucy1b1 (guanylate cyclase 1, soluble, beta 1)
- Prps1l1 (phosphoribosyl pyrophosphate synthetase 1-like 1)
- Ak1 (adenylate kinase 1)
- Xdh (xanthine dehydrogenase)
- Ampd1 (adenosine monophosphate deaminase 1)
- Pfas (phosphoribosylformylglycinamidine synthase (FGAR amidotransferase))
- Ada (adenosine deaminase)
- Nudt2 (nudix hydrolase 2)
- Adcy2 (adenylate cyclase 2)
- Entpd5 (ectonucleoside triphosphate diphosphohydrolase 5)
- Txn1 (thioredoxin 1)
- Nt5c2 (5'-nucleotidase, cytosolic II)
- Impdh1 (inosine monophosphate dehydrogenase 1)
- Gucy1a2 (guanylate cyclase 1, soluble, alpha 2)
- Gmpr (guanosine monophosphate reductase)
- Pde10a (phosphodiesterase 10A)
- Nme6 (NME/NM23 nucleoside diphosphate kinase 6)
- Rrm2 (ribonucleotide reductase M2)
- Paics (phosphoribosylaminoimidazole carboxylase, phosphoribosylaminoribosylaminoimidazole, succinocarboxamide synthetase)
- Adss2 (adenylosuccinate synthase 2)
- Hprt1 (hypoxanthine phosphoribosyltransferase 1)
- Pde4d (phosphodiesterase 4D, cAMP specific)
- Itpa (inosine triphosphatase (nucleoside triphosphate pyrophosphatase))
- Nudt5 (nudix hydrolase 5)
- Pnp (purine-nucleoside phosphorylase)
- Atad1 (ATPase family, AAA domain containing 1)
- Entpd8 (ectonucleoside triphosphate diphosphohydrolase 8)
- Rrm1 (ribonucleotide reductase M1)
- Atic (5-aminoimidazole-4-carboxamide ribonucleotide formyltransferase/IMP cyclohydrolase)
- Gart (phosphoribosylglycinamide formyltransferase)
- Aprt (adenine phosphoribosyl transferase)
- Ppat (phosphoribosyl pyrophosphate amidotransferase)
- Adsl (adenylosuccinate lyase)
- Dguok (deoxyguanosine kinase)
- Guk1 (guanylate kinase 1)
- Gda (guanine deaminase)

Pathway: Molybdenum Cofactor Deficiency
Identifier: SMP0000203
